Organism: Homo sapiens
Source: miEAA, miRTarBase mature

microRNAs (13):
hsa-miR-1304-5p, hsa-miR-1305, hsa-miR-148b-3p, hsa-miR-21-5p, hsa-miR-27b-5p, hsa-miR-30a-3p, hsa-miR-4307, hsa-miR-5008-5p, hsa-miR-526b-5p, hsa-miR-6089, hsa-miR-6765-5p, hsa-miR-877-3p, hsa-miR-95-5p

microRNA set: AGGF1
